KIAA1143
Homo sapiens, miEAA, miRTarBase mature

microRNAs (72):
- hsa-miR-4257
- hsa-miR-1267
- hsa-miR-6854-5p
- hsa-miR-192-5p
- hsa-miR-103b
- hsa-let-7i-5p
- hsa-miR-5699-3p
- hsa-miR-509-3-5p
- hsa-miR-4430
- hsa-miR-504-5p
- hsa-miR-5583-5p
- hsa-miR-3119
- hsa-miR-3135a
- hsa-miR-504-3p
- hsa-miR-4423-5p
- hsa-miR-4714-5p
- hsa-miR-1304-3p
- hsa-let-7c-5p
- hsa-miR-3664-5p
- hsa-miR-6501-5p
- hsa-miR-552-5p
- hsa-miR-3652
- hsa-let-7a-5p
- hsa-miR-122-5p
- hsa-miR-4421
- hsa-miR-3152-5p
- hsa-let-7b-5p
- hsa-miR-7705
- hsa-miR-3135b
- hsa-miR-8065
- hsa-miR-10b-5p
- hsa-let-7e-5p
- hsa-miR-6871-5p
- hsa-miR-2467-3p
- hsa-miR-514a-5p
- hsa-miR-4774-3p
- hsa-miR-4500
- hsa-miR-367-5p
- hsa-miR-3129-3p
- hsa-miR-5692a
- hsa-miR-143-5p
- hsa-miR-4653-3p
- hsa-miR-550b-3p
- hsa-miR-4499
- hsa-miR-4418
- hsa-miR-4781-5p
- hsa-miR-135a-5p
- hsa-miR-889-5p
- hsa-miR-5698
- hsa-miR-6726-3p
- hsa-let-7g-5p
- hsa-miR-297
- hsa-miR-7-5p
- hsa-miR-509-5p
- hsa-miR-10a-5p
- hsa-miR-922
- hsa-miR-675-3p
- hsa-miR-98-5p
- hsa-miR-4321
- hsa-let-7f-5p
- hsa-miR-3149
- hsa-miR-4458
- hsa-miR-6499-3p
- hsa-miR-7158-3p
- hsa-miR-744-3p
- hsa-let-7d-5p
- hsa-miR-135b-5p
- hsa-miR-6890-3p
- hsa-miR-339-5p
- hsa-miR-4305
- hsa-miR-6077
- hsa-miR-3140-3p
